gga-miR-1a-3p
Gallus gallus, miRDB v6.0

Method: targets predicted by MirTarget, scored from 50 to 100; a score above 80 is most likely real

Predicted targets, score 80 to 90 (120):
AAGAB, ABCC4, ABHD12, ACTA2, ACTB, ACTN1, ADAMTS3, ADARB2, ALG5, ALKAL2, ANKIB1, ANO1, ANP32E, AOAH, ARFIP1, ASXL3, ATP6V0E2, AZIN1, BCL11A, BCL7A, BMP6, C17orf78, CCDC85C, CCDC93, CD47,
CDYL2, CLOCK, COL17A1, CORO1C, CPED1, DOCK5, EDN1, EHF, ELF1, EPHA8, EPHB6, FAM126A, FAM149B1, FBXW7, FEZF2, FGFR3, FNBP1L, GMFB, GNA14, GPATCH2, GPD2, GPR17, GPX7, GRIN2A, HIPK3,
HIVEP3, HMG20A, HNRNPU, HSP90B1, JCAD, KANK1, KLHL11, LARP4, LCOR, LMOD3, LRBA, LRCH1, MEOX2, MIPOL1, MITD1, MNT, MTF2, MTHFD2, MXD1, MYNN, NAB1, NBEA, NEDD9, NEXMIF, NFATC2,
NKD1, NOL4L, NRP1, NUSAP1, ONECUT2, PDE6D, PDE7B, PDPN, PGBD5, PICALM, PIGM, PISD, PLCXD1, PPM1G, PPP4R3B, PREX1, RPL35A, SALL1, SAPCD2, SCML2, SEC62, SEC63, SKIDA1, SLC10A7, SLC25A22,
SLC25A25, SLC38A2, SLC39A10, SLC39A9, SLC44A1, SMARCB1, SOX7, SYK, TBC1D15, TBC1D24, TMEM254, TMSB4X, TSPAN4, TTC7B, TWF1, UBE2H, VAMP4, WDR1, ZBTB41, ZNF236

Predicted targets, score 90 to 100 (91):
GDAP1L1, ETS1, KIF2A, SNX2, DDX5, GNPDA2, CABLES1, NCOA7, BTAF1, XPO6, ZNRF2, BNIP1, RBM33, RPS6KA2, CREM, DACT2, TMCC1, NFATC3, GUCY1A2, KLF4, WDR48, FAM91A1, GAS7, EVC, E2F5,
MSANTD2, NAMPTP1, USP33, VGLL4, ANKDD1A, CLCN1, SNX4, MPDZ, MSMO1, SERINC3, MYRIP, CLCN3, CDKL5, MGST1, PDIK1L, ADPGK, SAMD8, AP3D1, THAP12, PGRMC1, BDNF, SH3PXD2B, SLC4A10, PDE7A, RIT2,
CPEB1, UTRN, PTPRG, KTN1, FAN1, PIK3C2A, PLPPR4, DLG1, GSTT1, WHSC1, TRIM2, LOC101751545, RAB5A, SPRED1, TPPP, PDCD10, MAP3K15, TPM3, JOSD1, YWHAB, ZNF326, STAM, EIF4E, FRS2, EIF1AX,
MON2, GPR137C, IP6K2, MMD, EIF2AK3, AKAP11, SNAI2, YWHAZ, RARB, THRB, HIGD1C, CLTC, FNIP2, TMEM243, GLCCI1, GALNTL6

Transcript models since retired from RefSeq, score 80 or more (108):
- XM_004935074
- XM_004935191
- XM_004935194
- XM_004936566
- XM_004943633
- XM_004944723
- XM_004945308
- XM_004947062
- XM_004947063
- XM_004947064
- XM_004947065
- XM_004947066
- XM_004947068
- XM_004949394
- XM_015275131
- XM_015276326
- XM_015276328
- XM_015276330
- XM_015277070
- XM_015277523
- XM_015277530
- XM_015279443
- XM_015280110
- XM_015280113
- XM_015280438
- XM_015281265
- XM_015281323
- XM_015281325
- XM_015281326
- XM_015281400
- XM_015282415
- XM_015283465
- XM_015283741
- XM_015283742
- XM_015283860
- XM_015284306
- XM_015284307
- XM_015284308
- XM_015285272
- XM_015285681
- XM_015285997
- XM_015286003
- XM_015286004
- XM_015286007
- XM_015286149
- XM_015286151
- XM_015286152
- XM_015286154
- XM_015286694
- XM_015286699
- XM_015286702
- XM_015286703
- XM_015286808
- XM_015286809
- XM_015287339
- XM_015287619
- XM_015287620
- XM_015288544
- XM_015288658
- XM_015289828
- XM_015290135
- XM_015290146
- XM_015290719
- XM_015290864
- XM_015290892
- XM_015291472
- XM_015291474
- XM_015291475
- XM_015291476
- XM_015291477
- XM_015291478
- XM_015291479
- XM_015291480
- XM_015291481
- XM_015291482
- XM_015291483
- XM_015291484
- XM_015292089
- XM_015292214
- XM_015292589
- XM_015292590
- XM_015292936
- XM_015293116
- XM_015293158
- XM_015293471
- XM_015293473
- XM_015293476
- XM_015293482
- XM_015294701
- XM_015294744
- XM_015294745
- XM_015295215
- XM_015295220
- XM_015295253
- XM_015295993
- XM_015296702
- XM_015296703
- XM_015296705
- XM_015296708
- XM_015296712
- XM_015297573
- XM_015298051
- XM_015298053
- XM_015298054
- XM_419777
- XM_421038
- XM_421732
- XM_426646
